# protein localization to vacuolar membrane

Organism: Dictyostelium discoideum
Source: Gene Ontology annotations
Aspect: biological process
Evidence codes: IMP mutant phenotype

A process in which a protein is transported to, or maintained in, a location within a vacuolar membrane.

Genes annotated directly (1):
- rab11A (Rab GTPase): involved in, IMP (part of contractile vacuolar membrane) PMID:18636095

Identifier: GO:1903778
Synonyms: protein localisation in vacuolar membrane; protein localisation to vacuolar membrane; protein localization in vacuolar membrane
Parent terms: is a protein localization to membrane; is a protein localization to vacuole
